microRNA set: RP11-838N2.4
Species: Homo sapiens
Database: miEAA, NPInter mature

microRNAs (2):
- hsa-miR-378a-3p
- hsa-miR-378a-5p
